# Tetraploidy

Organism: Homo sapiens
Source: Enrichr library Rare Diseases GeneRIF ARCHS4 Predictions
Set type: genes associated with a disease
Resource: https://www.ncbi.nlm.nih.gov/gene/about-generif

Genes (200):
AHCY, ALYREF, ANLN, ARHGAP11A, ASPM, ATAD2, ATAD3A, AURKB, BUB1, BUB1B, CAD, CBX2, CCNA2, CCNB1, CCNB2, CCNF, CCT3, CCT5, CCT6A, CCT7, CDC20, CDC25A, CDC25C, CDC45, CDC6,
CDCA2, CDCA5, CDCA8, CENPU, CEP55, CHAF1A, CHD4, CIP2A, CKAP5, CNOT1, CSE1L, CTPS1, DEK, DEPDC1, DHFR, DHX9, DLGAP5, DNMT1, DTL, E2F1, ECT2, EIF3B, EIF4G1, EIF5A, ESPL1,
ETF1, EXO1, FANCI, FEN1, FOXM1, G3BP1, GANAB, GCN1, H2AX, HASPIN, HCFC1, HDGF, HEATR1, HJURP, HMGB2, HNRNPA3, HNRNPAB, HNRNPF, HNRNPL, HNRNPU, HNRNPUL1, HSPD1, ILF3, IMPDH2, INCENP,
IPO5, IPO7, IQGAP3, KHSRP, KIF11, KIF14, KIF15, KIF20A, KIF22, KIF23, KIF2C, KIF4A, KIFC1, KPNB1, LARP1, LIG1, LMNB1, LMNB2, LRPPRC, LRRC59, MAD2L1, MCM2, MCM3, MCM4, MCM5,
MCM7, MELK, MKI67, MYBBP1A, MYBL2, NCAPD2, NCAPD3, NCAPG, NCAPG2, NCAPH, NDC1, NEMP1, NOLC1, NONO, NSD2, NT5DC2, NUF2, NUP153, NUP188, NUP205, NUSAP1, PA2G4, PAICS, PARP1, PBK,
PCNA, PES1, PFAS, PLK1, PLK4, POLA1, POLD1, PPM1G, PRC1, PRKDC, PRPF8, PRRC2A, PTBP1, RACGAP1, RAD51AP1, RAD54L, RAN, RCC1, RCC2, RFC3, RFWD3, RRM1, RRM2, RRP1B, SACK1D,
SAE1, SERBP1, SF3B3, SHCBP1, SHMT2, SKA3, SMARCC1, SMC1A, SMC2, SMC4, SMPD4, SNRPA, SNRPB, SPAG5, SPDL1, SPINDOC, SRSF1, SSRP1, STIP1, SYNCRIP, TCF19, TCF3, TCOF1, TFDP1, TICRR,
TIMELESS, TK1, TMPO, TOP2A, TOPBP1, TPX2, TRAP1, TRIM28, TROAP, TSR1, TTK, TUBA1B, TUBB, TYMS, U2AF2, UBA2, UBE2S, UHRF1, VARS1, WDR5, XPO1, XPOT, XRCC5, YBX1, ZWINT
